Organism: Caenorhabditis elegans
Source: Gene Ontology annotations
Aspect: cellular component
Evidence codes: IBA biological aspect of ancestor; IDA direct assay; ISM sequence model

Genes annotated directly (14):
- sqt-3 (Collagen triple helix repeat protein;Cuticle collagen 1): located in, IDA PMID:16452136
- col-19 (Cuticle collagen 19): located in, IDA (adjacent to ray; existence overlaps WBls:0000056; adjacent to vulva; existence overlaps WBls:0000057) PMID:12619137
- dpy-5 (Cuticle collagen dpy-5): located in, IDA PMID:16649143
- lon-8 (Protein lon-8): located in, ISM PMID:17374156
- qua-1 (Protein qua-1): located in, IDA PMID:16502424
- dpy-7 (Cuticle collagen dpy-7): located in, IDA PMID:12036960
- cpz-1 (Cathepsin Z-1): located in, IDA PMID:14630920
- suro-1 (Putative carboxypeptidase suro-1): located in, IDA PMID:21094156
- dpy-13 (Cuticle collagen dpy-13): located in, IDA PMID:12686594
- lec-1 (32 kDa beta-galactoside-binding lectin;Galectin): located in, IDA PMID:11058602
- rol-6 (Cuticle collagen rol-6): is active in, IBA | located in, IDA PMID:20229090
- pxf-1 (Rap guanine nucleotide exchange factor;Rap guanine nucleotide exchange factor 2): located in, IDA PMID:15525675
- lon-3 (Cuticle collagen lon-3): is active in, IBA | located in, IDA PMID:12524338
- cut-1 (Cuticlin-1): located in, IDA PMID:1864469

Further genes annotated to more specific terms (3):
- bli-1 (Cuticle collagen bli-1)
- cut-2 (Cuticlin 2)
- cut-6 (Cuticlin-6)

GO term: cuticular extracellular matrix
A collagen and cuticulin-based noncellular, multilayered structure that is synthesized by an underlying ectodermal (hypodermal) cell layer. The cuticle serves essential functions in body morphology, locomotion, and environmental protection. An example of this component is found in Caenorhabditis elegans.
Identifier: GO:0060102
Synonyms: collagen and cuticulin-based cuticle extracellular matrix; cuticular ECM
Parent terms: is a specialized extracellular matrix
Child terms with annotated genes: cortical layer of collagen and cuticulin-based cuticle extracellular matrix (4); medial layer of collagen and cuticulin-based cuticle extracellular matrix (1); alae of collagen and cuticulin-based cuticle extracellular matrix (2)
